Relations of Homo sapiens PEX14 in curated interaction databases, through Pathway Commons

PEX14 interacts with ABCD3 (IntAct/BioGRID) [PMID 21525035, 34079125]; ACACB (IntAct/BioGRID) [PMID 35044719]; ACBD3 (BioGRID) [PMID 34079125]; ACBD5 (BioGRID) [PMID 34079125]; ACOX1 (IntAct) [PMID 22002062]; ACTC1 (BioGRID) [PMID 30890647]; AFG3L2 (BioGRID) [PMID 34079125]; AFTPH (IntAct/BioGRID) [PMID 35044719]; AGPS (IntAct/BioGRID) [PMID 21525035, 34079125]; AKAP1 (BioGRID) [PMID 34079125]; ALDH3A2 (BioGRID) [PMID 34079125]; AP2M1 (IntAct/BioGRID) [PMID 26186194, 28514442, 33961781]; ARFIP1 (BioGRID) [PMID 34079125]; ARHGAP18 (BioGRID) [PMID 34079125]; ARHGEF2 (IntAct/BioGRID) [PMID 21525035, 34079125]; ARL10 (BioGRID) [PMID 35844135]; ATAD1 (IntAct/BioGRID) [PMID 21525035]; ATF6 (BioGRID) [PMID 34079125]; ATP5F1B (BioGRID) [PMID 34079125]; ATRIP (IntAct/BioGRID) [PMID 28514442, 34079125]; BIRC6 (BioGRID) [PMID 34079125]; C1orf198 (BioGRID) [PMID 34079125]; CACYBP (BioGRID) [PMID 34079125]; CAMSAP3 (BioGRID) [PMID 34079125]; CAMTA1 (IntAct/BioGRID) [PMID 35044719].
PEX14 interacts with CAT (IntAct/BioGRID) [PMID 29568061]; CBFA2T2 (IntAct/BioGRID) [PMID 35044719]; CC2D1A (BioGRID) [PMID 34079125]; CCDC22 (BioGRID) [PMID 34079125]; CCL4 (IntAct/BioGRID) [PMID 28514442, 33961781]; CCL4L1 (BioGRID) [PMID 33961781]; CCL4L2 (BioGRID) [PMID 33961781]; CCT2 (IntAct/BioGRID) [PMID 21525035]; CCT3 (BioGRID) [PMID 21525035]; CCT4 (IntAct/BioGRID) [PMID 21525035]; CCT5 (IntAct/BioGRID) [PMID 21525035]; CCT6A (IntAct/BioGRID) [PMID 21525035]; CCT7 (IntAct/BioGRID) [PMID 21525035]; CCT8 (IntAct/BioGRID) [PMID 21525035]; CDC5L (IntAct) [PMID 31413325]; CDR2 (BioGRID) [PMID 34079125]; CENPH (BioGRID) [PMID 34079125]; CENPK (IntAct/BioGRID) [PMID 32296183]; CEP131 (BioGRID) [PMID 34079125]; CEP170B (BioGRID) [PMID 34079125]; CEP55 (BioGRID) [PMID 34079125]; CEP63 (BioGRID) [PMID 34079125]; CFTR (IntAct) [PMID 36012204]; CHD3 (IntAct) [PMID 35044719]; CLNS1A (BioGRID) [PMID 35271311].
PEX14 interacts with CNOT1 (IntAct/BioGRID) [PMID 21525035]; CNP (IntAct/BioGRID) [PMID 21525035]; CNTROB (BioGRID) [PMID 34079125]; COG3 (BioGRID) [PMID 34079125]; COG4 (BioGRID) [PMID 34079125]; COPS4 (IntAct/BioGRID) [PMID 32296183]; CROCC (IntAct/BioGRID) [PMID 28514442]; CROCCP2 (BioGRID) [PMID 33961781]; CSTPP1 (BioGRID) [PMID 34079125]; DCTN1 (IntAct/BioGRID) [PMID 21525035]; DHRS4 (IntAct/BioGRID) [PMID 21525035]; DNM1L (IntAct/BioGRID) [PMID 21525035, 34079125]; DNM2 (IntAct/BioGRID) [PMID 21525035]; DYNC1H1 (IntAct/BioGRID) [PMID 21525035]; DYNC1I2 (BioGRID) [PMID 21525035]; DYNC2H1 (IntAct/BioGRID) [PMID 21525035]; DYRK1B (IntAct/BioGRID) [PMID 32707033]; E2F4 (BioGRID) [PMID 35253629]; EIF3G (BioGRID) [PMID 35271311]; ELAVL3 (BioGRID) [PMID 26344197]; ENTR1 (BioGRID) [PMID 34079125]; ENY2 (BioGRID) [PMID 35271311]; ERC1 (BioGRID) [PMID 34079125]; EXD2 (BioGRID) [PMID 32877691]; EXOC4 (BioGRID) [PMID 34079125].
PEX14 interacts with FAR1 (IntAct/BioGRID) [PMID 21525035]; FGF4 (BioGRID) [PMID 33961781]; FKBP8 (BioGRID) [PMID 32877691, 34079125]; FOXJ1 (IntAct/BioGRID) [PMID 28514442, 33961781]; FSD1 (IntAct/BioGRID) [PMID 35044719]; GAK (BioGRID) [PMID 34079125]; GCC2 (BioGRID) [PMID 34079125]; GET3 (IntAct/BioGRID) [PMID 32296183]; GNPAT (IntAct/BioGRID) [PMID 21525035]; GPR156 (IntAct/BioGRID) [PMID 28514442, 33961781]; HDAC1 (HPRD) [PMID 11863372]; HK1 (BioGRID) [PMID 34079125]; HNRNPL (BioGRID) [PMID 28611215]; HOMER3 (IntAct/BioGRID) [PMID 28514442, 33961781]; HSD17B4 (IntAct/BioGRID) [PMID 21525035, 34079125]; HSPA1A (BioGRID) [PMID 32687490]; HSPA1B (BioGRID) [PMID 32687490]; HSPA7 (BioGRID) [PMID 32687490]; IFT57 (BioGRID) [PMID 34079125]; IFT74 (BioGRID) [PMID 34079125]; IKZF5 (IntAct/BioGRID) [PMID 28514442, 33961781]; IMPDH2 (IntAct/BioGRID) [PMID 21525035]; INPPL1 (BioGRID) [PMID 34079125]; IQGAP1 (IntAct/BioGRID) [PMID 21525035]; IQGAP2 (IntAct/BioGRID) [PMID 21525035].
PEX14 interacts with IRF9 (HPRD) [PMID 16169070]; ITSN1 (BioGRID) [PMID 34079125]; KDM5C (IntAct) [PMID 35044719]; KDM5D (IntAct/BioGRID) [PMID 35044719]; KIAA1671 (BioGRID) [PMID 34079125]; KIF11 (IntAct/BioGRID) [PMID 21525035]; KIF14 (BioGRID) [PMID 31586073]; KIF15 (BioGRID) [PMID 34079125]; KIF1B (BioGRID) [PMID 34079125]; KIF20B (BioGRID) [PMID 34079125]; KNSTRN (BioGRID) [PMID 34079125]; LGALS9 (BioGRID) [PMID 31995728]; LIMCH1 (BioGRID) [PMID 34079125]; LIMD1 (BioGRID) [PMID 34079125]; LMO7 (BioGRID) [PMID 34079125]; LMTK2 (BioGRID) [PMID 34079125]; LONP2 (IntAct) [PMID 22002062]; LPP (BioGRID) [PMID 34079125]; LRPPRC (IntAct/BioGRID) [PMID 21525035]; MAGEA9 (BioGRID) [PMID 33961781]; MAGEA9B (BioGRID) [PMID 33961781]; MAP2K2 (IntAct/BioGRID) [PMID 21525035]; MARCHF5 (BioGRID) [PMID 32877691]; MARF1 (IntAct/BioGRID) [PMID 32296183]; MAVS (BioGRID) [PMID 32877691, 34079125].
PEX14 interacts with MED29 (BioGRID) [PMID 34079125]; MED8 (IntAct/BioGRID/HPRD) [PMID 16169070]; MIER2 (IntAct/BioGRID) [PMID 26186194, 28514442, 33961781]; MPHOSPH9 (BioGRID) [PMID 34079125]; MRTFA (BioGRID) [PMID 34079125]; MTARC2 (BioGRID) [PMID 34079125]; MTCH1 (BioGRID) [PMID 32877691]; MTNR1A (IntAct/BioGRID) [PMID 26514267]; MYO5C (BioGRID) [PMID 34079125]; N4BP2 (BioGRID) [PMID 34079125]; NAA40 (BioGRID) [PMID 33916271]; NAV1 (BioGRID) [PMID 34079125]; NEDD9 (IntAct/BioGRID) [PMID 35044719]; NELFCD (BioGRID) [PMID 34079125]; NEU2 (IntAct/BioGRID) [PMID 26186194, 28514442, 33961781]; NFE2 (HPRD) [PMID 11863372]; NFKBIL1 (IntAct/BioGRID) [PMID 35044719]; NME3 (IntAct/BioGRID) [PMID 28514442]; NR3C1 (BioGRID) [PMID 34079125]; NUMBL (BioGRID) [PMID 34079125]; NUP35 (BioGRID) [PMID 24927568]; NUP62 (BioGRID) [PMID 34079125]; NUP88 (BioGRID) [PMID 34079125]; OCIAD1 (BioGRID) [PMID 32877691, 34079125]; OCRL (BioGRID) [PMID 34079125].
PEX14 interacts with OGT (BioGRID) [PMID 32994395]; P4HA3 (IntAct/BioGRID) [PMID 28514442, 33961781]; PCNT (BioGRID) [PMID 34079125]; PDZD8 (BioGRID) [PMID 34079125]; PEX1 (IntAct/BioGRID) [PMID 21525035, 34079125]; PEX10 (IntAct/BioGRID) [PMID 21525035]; PEX12 (BioGRID) [PMID 21525035]; PEX13 (BIND/IntAct/BioGRID) [PMID 11865044, 12096124, 21525035]; PEX16 (IntAct/BioGRID) [PMID 21525035]; PEX19 (BIND/IntAct/BioGRID) [PMID 10704444, 12096124, 19197237, 21525035, 26264872, 29997244 and 2 more]; PEX2 (IntAct/BioGRID) [PMID 21525035]; PEX26 (BioGRID) [PMID 30366024, 30375424]; PEX3 (IntAct/BioGRID) [PMID 21525035, 34079125]; PEX5 (BIND/IntAct/BioGRID/HPRD) [PMID 10022913, 10212238, 10837480, 11865044, 12096124, 19197237 and 5 more]; PEX6 (BioGRID) [PMID 34079125]; PEX7 (BioGRID/HPRD) [PMID 10212238]; PHYH (BioGRID) [PMID 33961781]; PIBF1 (BioGRID) [PMID 34079125]; PLEKHG1 (BioGRID) [PMID 34079125]; PNPLA2 (IntAct/BioGRID) [PMID 28514442, 33961781]; PNPLA3 (IntAct/BioGRID) [PMID 26186194, 28514442]; POLR3H (BioGRID) [PMID 33961781]; PPP2R3A (BioGRID) [PMID 34079125]; PRKAA2 (IntAct/BioGRID) [PMID 32707033]; PRKAR2A (BioGRID) [PMID 34079125].
PEX14 interacts with PRKAR2B (BioGRID) [PMID 34079125]; PRKCSH (IntAct/BioGRID) [PMID 26186194, 28514442, 33961781]; PTPN1 (BioGRID) [PMID 32877691, 34079125]; PXMP2 (BioGRID) [PMID 34079125]; RAB3B (BioGRID) [PMID 34079125]; RABEP1 (BioGRID) [PMID 34079125]; RANBP9 (BioGRID) [PMID 35833506]; RBIS (BioGRID) [PMID 35271311]; RBM15 (BioGRID) [PMID 34079125]; RGPD5 (BioGRID) [PMID 34079125]; RGPD6 (BioGRID) [PMID 34079125]; RHOT2 (BioGRID) [PMID 32877691]; RMDN3 (BioGRID) [PMID 32877691]; RPL28 (IntAct/BioGRID) [PMID 28514442]; RPS27A (BioGRID) [PMID 34079125, 35271311]; RUFY1 (BioGRID) [PMID 34079125]; RUFY2 (BioGRID) [PMID 34079125]; SCARB2 (IntAct/BioGRID) [PMID 30833792]; SCFD1 (BioGRID) [PMID 34079125]; SCP2 (IntAct/BioGRID) [PMID 20531392, 34079125]; SCYL2 (BioGRID) [PMID 34079125]; SIRT6 (IntAct/BioGRID) [PMID 28514442]; SLC27A2 (BioGRID) [PMID 10198260]; SMARCC2 (IntAct/BioGRID/HPRD) [PMID 16169070]; SMCR8 (BioGRID) [PMID 34079125].
PEX14 interacts with SNX2 (BioGRID) [PMID 34079125]; SPAG5 (BioGRID) [PMID 34079125]; SPC24 (BioGRID) [PMID 34079125]; SPICE1 (BioGRID) [PMID 34079125]; STK38L (BioGRID) [PMID 35271311]; STUB1 (BioGRID) [PMID 34079125]; STXBP4 (BioGRID) [PMID 34079125]; SUGT1 (BioGRID) [PMID 34079125]; SYAP1 (BioGRID) [PMID 34079125]; SYNE1 (BioGRID) [PMID 34079125]; SYNE2 (BioGRID) [PMID 34079125]; TACC1 (BioGRID) [PMID 34079125]; TACC2 (BioGRID) [PMID 34079125]; TCP1 (IntAct/BioGRID) [PMID 21525035]; TCP11L1 (IntAct) [PMID 21525035]; TDRKH (BioGRID) [PMID 34079125]; TEX9 (BioGRID) [PMID 34079125]; TNKS (BioGRID) [PMID 34079125]; TOMM20 (IntAct/BioGRID) [PMID 29568061]; TOMM22 (IntAct/BioGRID) [PMID 29568061]; TONSL (IntAct/BioGRID) [PMID 35044719]; TP63 (IntAct/BioGRID) [PMID 28514442, 33961781]; TRAK1 (BioGRID) [PMID 33961781]; TRAP1 (IntAct) [PMID 19197237]; TTC1 (IntAct/BioGRID) [PMID 21525035, 34079125].
PEX14 interacts with TUBA1A (IntAct/BioGRID) [PMID 21525035]; TUBA1B (IntAct) [PMID 21525035]; TUBA4A (IntAct/BioGRID) [PMID 21525035]; TUBB (IntAct/BioGRID) [PMID 21525035, 28514442]; TUBB2A (IntAct/BioGRID) [PMID 21525035]; TUBB2B (IntAct/BioGRID) [PMID 21525035]; TUBB3 (IntAct/BioGRID) [PMID 21525035]; TUBB4A (IntAct/BioGRID) [PMID 21525035]; TUBB4B (IntAct/BioGRID) [PMID 21525035]; TUBB6 (IntAct/BioGRID) [PMID 21525035]; TUBB8 (IntAct/BioGRID) [PMID 21525035]; TUBG2 (IntAct/BioGRID) [PMID 21525035]; UBA52 (BioGRID) [PMID 34079125, 35271311]; UBB (BioGRID) [PMID 34079125, 35271311]; UBC (BioGRID) [PMID 34079125, 35271311]; UBXN4 (BioGRID) [PMID 34079125]; UNC13B (BioGRID) [PMID 34079125]; VAPA (IntAct/BioGRID) [PMID 26496610]; VPS13D (BioGRID) [PMID 34079125]; VPS52 (BioGRID) [PMID 34079125]; ZFPL1 (BioGRID) [PMID 34079125]; ZHX1 (IntAct/BioGRID) [PMID 16169070]; ZRANB1 (BioGRID) [PMID 35944360].